Organism: Homo sapiens
Source: ChEA3 tissue library, fibroblast
Content: genes co-expressed with the factor in samples of this tissue

Co-expressed genes (300):
RPSAP13, ATP6V0E1P1, OPN1MW, SUGT1P2, EIF5AP3, AKIRIN2P1, BANF1P1, IFIT1P1, MEPE, ZNF717, ATAD5, RP13-210D15.9, MLH3, NRG4, CALML4, MTCO2P19, RASGRP4, DCST2, RP11-277I20.3, HPS4, RPL23AP39, TRIM45, DCAF10, UQCRHP3, AGKP1,
MTND2P16, GPANK1, RPL23AP32, KRT90P, RP11-397A15.4, BRCA1, IQCB1, RP3-365I19.2, ASIC3, KCNMB3, CEACAM8, KDM5A, RIOK1, CEP97, MTFR1, RP1-73A14.1, GRTP1, NPM1P9, RP11-314N13.10, MLYCD, MDH1B, TMEM145, ZFP69, PRR5-ARHGAP8, ZNF793,
AMZ2P1, ANKRD44, SIRT4, CHAF1A, RP11-70F11.2, TTLL10, INIP, ANKRD36C, WHAMMP2, TATDN2P2, LILRB1, CYP4B1, CDH17, UBE2Q2P1, HMGB1P14, ZNF37BP, FTLP6, RMI2, FRMD5, USP43, HSPE1P10, FHIT, RPS11P6, SMIM35, DIRAS2,
CRELD2, SOWAHC, MTUS2, CA5A, CTD-2613O8.1, ITSN2, LYPD5, PDE1B, RP11-124D2.7, NEMP2, BIN2, NPIPA5, NPIPB5, THRAP3, BDH1, PTGES3L, SLC12A8, BCL2L15, CCDC73, C1orf167, RPS11P5, CPT2, CTB-134H23.3, CENPU, WDR93,
CLNK, HAMP, TRNT1, TM4SF19, RP11-624J6.2, MYO1F, SAPCD1, PHIP, RP5-966M1.7, PPP1R42, CCDC150, NFKBID, DCDC1, TMPRSS11BNL, KB-1683C8.1, CEACAM22P, OLA1P3, PRAM1, DUOX1, GSDMA, MROH8, SLC26A8, RP11-208P4.1, CEP295, RPS14P4,
CD33, LGSN, ZFP14, RP3-340B19.2, ABCC6, MEFV, SANBR, NSRP1, RP11-567M21.3, GRAMD2A, RNF125, ZNF276, PHLDB3, VEZF1, ATP1B4, AL353898.1, KIN, IGHVII-23-1, AL645728.1, AC156455.2, RP11-8P13.1, FUT6, DNAAF6, TAF3, ELOCP33,
SYTL1, RP11-231P20.6, DOP1A, ZNF713, RP11-531F16.3, KCNK3, HPSE, CTC-281F24.3, TMPRSS2, MYL10, RP11-809N15.3, USP9YP4, ZNF169, FRRS1L, RP11-44D5.1, CD200R1L, GOLGA8R, LCA5L, RP11-310N16.1, TRPM8, FPR2, DYNLT2B, SPN, KRT42P, ATP6V0D2,
CA6, SLC36A3, NWD1, ATP1A4, SYNE4, TERB1, CTSW, PTCHD1, CPAMD8, ZNF785, CYP1A2, RP11-757C15.4, HNRNPCP8, AKR1B15, UNGP1, DDX46, CTB-159G17.3, CYTH4, MAP4K1, RP11-404E12.1, TMEM105, RPS15AP10, IKZF3, ZSCAN25, RP11-391J13.1,
NOS1, KLK2, FAAP24, MAGEB10, SLC6A20, TMEM266, CTD-2583A14.11, AC090154.1, LCN15, ACTL11P, RP1-217P22.2, AC019109.1, NLRP12, RP11-77H9.1, TCF23, LA16C-431H6.6, TSLIG3C, LRRC36, RP11-480I12.9, CFAP92, MRPS17P1, VAV1, ACTG1P9, FAM78A, PRRG4,
AC111200.2, RDH13, GRHL1, LRG1, SLC60A1, MTATP6P27, EIF3EP2, DNAJB13, ALDH7A1, LDLRAD1, VENTXP4, KLK10, PTPN3, BRI3BP, AMD1P4, CASP16P, LINC00933, LCN12, TBC1D30, IGHVII-30-43, ADARB2, DHODH, MDS2, RPS6KA5, AGAP12P,
HYAL4, LY9, CATSPERB, SLC52A1, PLA2G4E, RP11-583F2.1, STX1B, CLDN16, NFAM1, GTPBP3, UBE2Q2P2, RP11-169L17.3, ZNF506, CD300LG, CFAP107, CATSPERG, RPS20P1, RP11-1348G14.1, SLC4A5, GATD1, PRSS40A, LRMDA, TMEM40, ARHGEF19, ZNF345,
DNAAF1, PRR4, LILRA6, FTLP2, IGHVII-20-3, RP11-270M14.1, PEX13, RP11-551L14.4, TVP23C, RP11-597G23.1, CA13, FFAR2, NYAP2, AARD, FBXW10, LSM6P2, RBM4B, NECTIN4-AS1, CFAP97D1, STAP2, C2orf81, RFXANK, SYTL4, RP3-468K18.5, ADGRD2

Transcription factor: E2F2 (E2F transcription factor 2)
